Organism: Homo sapiens
Source: DSigDB
Evidence: PubChem bioassay activity

Targets (6):
- CYP1A2 (cytochrome P450 family 1 subfamily A member 2)
- IL1B (interleukin 1 beta)
- MAPT (microtubule associated protein tau): Potency 12.5893 uM; Potency 14.1254 uM; Potency 17.7828 uM
- NFE2L2 (NFE2 like bZIP transcription factor 2): Potency 11.5821 uM
- SENP8 (SUMO peptidase family member, NEDD8 specific)
- TDP1 (tyrosyl-DNA phosphodiesterase 1): Potency 8.1767 uM; Potency 11.55 uM; Potency 18.3564 uM; Potency 29.8554 uM

Compound: Aristolochic acid
